Transcription factor: ZNF257 (zinc finger protein 257)
Species: Homo sapiens
Database: ChEA3 tissue library, urinary
Content: genes co-expressed with the factor in samples of this tissue

Co-expressed genes (300):
RP11-420K14.6 ZNF100 ZNF43 ZNF253 ZNF708 ZNF506 BRI3BPP1 ZNF799 ZNF626 ZNF430 ZNF726 ZNF562 ZNF429 ZNF681 TBC1D30 ZNF264 BNIP3P27 ZNF320 BNIP3P25 RP11-30L15.4 ZNF493 ZNF254 SLC35A3 SNX31 ZNF107
BNIP3P24 ZNF85 GK5 POU5F2 ZNF321P ZNF587 ZNF682 ZNF431 CRACR2A SFT2D2 POC1B ZNF492 RP11-390M11.1 ZNF440 DLEU1 KCNB1 RAB21 ZNF675 ZNF549 HELB NEDD4 ODF2L FSIP2 ZNF470 TMEM182
KB-1562D12.2 ZFP14 AVL9 BNIP3P8 ZNF90 ZNF28 SERPINA10 ZNF26 REL TPM3P9 ZNF93 EFCAB5 MLANA ZNF680 ZNF611 SLC24A2 DDI2 LANCL3 ZNF630 RP11-313J2.1 HERC4 VPS13B ZNF273 SLC27A5 APOL4
ZNF91 ZNF814 RP5-1049G16.4 AC074141.3 TOR1AIP2 SNTG1 ZNF347 ZFC3H1 CCDC125 UGGT2 HCAR1 KIAA1328 ZNF37A BNIP3P10 ZNF587B CFLAR KRR1P1 ZNF37BP B4GALNT2 FRK HNRNPA1P54 LCLAT1 GTPBP10 RGS17 ZNF568
ZNF765 RABGAP1L MANSC1 RP11-5N19.3 ZNF736 UBN2 CATSPER2 RP11-226E21.4 KRABD5 MPV17L FAM9C USP8 ZNF486 TMEM236 NOPCHAP1 ZNF774 UEVLD SMG1 RSKR ZNF280D FRY RP11-759A9.2 XPNPEP3 ZNF788P ZNF528
ZNF8 FAM221A FAM241A CLN5 LCN15 PCDHB13 ZNF439 GFOD2 OLA1P3 GPR82 ZNF662 CDKL5 ZNF490 RP11-307A17.2 HERC2P9 ZNF268 AC006539.3 CTCFL PUS7L ZNF674 VMAC LCOR RP11-75A9.3 GPR157 CXorf38
FAM186A ZNF426 CA5B BNIP3P39 CTD-2245F17.3 RP1-168P16.3 RASEF INTU AP4S1 OMG N4BP2L2 PSMD10P1 TCEANC2 IRAK4 KCNA7 PLEKHM1P1 SDR42E1 ATP1A4 TAS2R4 CCDC122 RWDD4P1 SAR1B ZNF605 TMC7 ZNF20
CTD-2554C21.2 C6orf163 C2orf81 FNTA ZBTB37 SLC30A6 PCDHGA8 WDPCP ZNF737 ARL17B NPIPB4 RPL9P30 ALG11 PDE12 STK31 PCDHA9 TRIM13 USP6NL SIDT1 RP11-386I23.1 IKZF2 RP11-188C12.2 HLA-DQA1 SPATA6L GALR1
TAS2R30 PXMP4 PRDM7 ORC4 RAP1B KLRD1 CATSPERB SIGLEC5 FAM228B ERVW-1 SCAI CEP43 ELMOD3 MR1 ZNF793 HOOK3 AAK1 ZNF808 KIAA2012 KIR3DX1 POLR2J3 SLX4IP ADAM32 MAPKAPK5 SYNRG
C3orf62 NKPD1 DELEC1 ZNF623 MYLK3 ZNF621 ZC3H11D SYTL4 CCDC90B GDAP2 CYB5R4 NPFFR1 MTO1 CRIPTOP5 PDE6A ACTR3C RDH13 ZNF81 ZNF561 SLC22A20P HINFP RP11-705C15.2 RPAP2 RP11-124L9.1 TSPAN19
FTO MRPS17P1 CSPG4P12 KYNU ACSBG1 WTIP TRABD2A SPDYE16 ZNF738 ZNF329 LRCH3 DGKH BRAF NKTR ZNF665 TIGD1 RP11-10O17.1 TMEM212 DNAJB7 LYRM7 PAAF1 ARIH1 C12orf76 TBL1XR1 CYB5R5
STK3 KPNA5 RP11-643A5.1 EFCAB3 OR7D2 PEX13 ZNF615 LINS1 SHISA9 ZNF99 RNF19A RDH16 PARP15 ZBTB8B RP11-484L7.2 ZNG1F RP11-169L17.3 RP1-76C18.1 RP11-74M13.4 C2CD3 SH2D3A INSM2 KLF8 GSTO2 TECRL
